Organism: Homo sapiens
Source: DisGeNET, all sources
Class: Finding

Score 0.1 to 0.3 (31):
ADAR, AKT1, RERE, COL3A1, CSTA, GABRD, GJB2, HLA-B, HLA-DQB1, HLA-DRB1, KIT, PIK3CA, PTEN, SDHB, SDHC, SDHD, SKI, SNAI2, ELOVL4, TSC1, TSC2, KCNAB2, TGM5, IKZF1, SEC23B,
GJB6, AAR2, ASXL2, PRDM16, PORCN, KLLN

Disease: Macule
UMLS: C0332573
